GO term: flavonol 7-O-beta-glucosyltransferase activity
Species: Arabidopsis thaliana
Database: Gene Ontology annotations
Description: Catalysis of the reaction: UDP-glucose + a flavonol = UDP + a flavonol 7-O-beta-D-glucoside.
Identifier: GO:0033836
Parent terms: is a glucosyltransferase activity
Aspect: molecular function
Evidence codes: EXP inferred from experiment; IEA electronic annotation

Genes annotated directly (6):
- UGT71C1 (UDP-glucosyl transferase 71C1): enables, EXP PMID:15352060; IEA
- UGT71C4 (UDP-glucosyl transferase 71C4): enables, EXP PMID:15352060; IEA
- UGT73B2 (UDP-glucosyltransferase 73B2): enables, IEA
- UGT74F1 (UDP-glycosyltransferase 74 F1): enables, EXP PMID:15352060; IEA
- UGT76E12 (UDP-glucosyl transferase 76E12): enables, EXP PMID:15352060; IEA
- UGT89B1 (UDP-glucosyl transferase 89B1): enables, EXP PMID:15352060; IEA
